Organism: Homo sapiens
Source: miEAA, HMDD precursor

microRNAs (2):
- hsa-mir-146a
- hsa-mir-21

microRNA set: Thyroid-Associated Ophthalmopathy
